ZNF669 (zinc finger protein 669)
Homo sapiens, ChEA3 tissue library, colon

Content: genes co-expressed with the factor in samples of this tissue

Co-expressed genes (300):
DNTTIP2, FBXL18, FEM1A, ZNF557, ZNF724, ZNF7, DHODH, ZNF543, HAUS3, ZNF674, XPNPEP3, ZNF620, TMEM145, ZNF430, SLC27A5, CMSS1, CMC2, ZNF850, UTP11, ZNF16, ZNF490, CHEK2, MMACHC, ZNF200, SCAI,
WDR31, MPLKIP, TRIM72, ZCCHC8, NDUFAF5, FCF1, GRK4, NME7, P2RX5-TAX1BP3, GEMIN6, TRIM73, METTL2B, MED17, MLANA, ZNF714, C17orf75, ZBTB25, CCDC90B, FBXW10, RNFT2, SCLY, PTCD1, AC110926.4, ZNF157, LRRC57,
ZNF766, NUDCD2, MEIOC, ZBTB3, HHLA1, TAF8, CATSPERG, MTO1, YAF2, CNBD2, DLEU1, NRDE2, ALG11, MCPH1, C12orf76, ZNF616, HAP1, TMEM116, LYRM4, SKA1, ZNF563, PAPOLG, COA8, ZNF765, RP11-570L14.1,
HINFP, KLB, ABCA13, SPACA9, ZNF555, DNAH2, MIR9-1HG, NPFFR1, GNAI3, CEP76, CYP3A43, MTRFR, MTFMT, CCNB3P1, ZBTB8A, ZNF426, ZNF431, RP4-701O16.5, FAM221A, QTRT2, ZSCAN25, ZNF639, SLC4A1AP, DMC1, IRAK1BP1,
ZNF527, PAAF1, PGBD4, CFAP74, CENPL, MOCS3, RAD51C, ZNF726, IFT22, THAP6, RP11-124D2.7, SLC35E3, KCNG4, LA16C-431H6.6, RP11-307A17.2, MOBP, HNRNPA1P40, CCDC27, GOLGA6L22, STK3, CTD-2521M24.4, CCDC150, ZNF665, UQCRHL, RRP15,
LRRC36, TSPAN10, SLC25A30, CTC-281F24.3, PRXL2C, C12orf60, CA5A, RP11-586D19.1, SLC36A2, ZNF684, TMEM192, E2F3P2, C2orf81, DENND2C, CFAP97D1, METTL22, PDE12, CRX, ZBTB8B, ANKRD45, C15orf40, SAG, POTEI, GTF2IP11, LAMB4,
QTMAN, MTHFD2P1, HDIP1, MSANTD1, ZNF286B, AL354828.1, PPIL3, PANO1, ZNF713, CRYZL1, ZNF670-ZNF695, RP11-1348G14.1, USP8, SVOP, CDHR4, ZNF8, B3GALNT2, HELB, CORIN, HSPA4L, RPGRIP1L, UGGT2, ZSCAN5A, ZNF843, ZNF283,
GVQW1, RP11-231P20.2, CHST12, ZNF793, RILPL2, ARL10, ACTR3B, STKLD1, AC109486.1, ZNF556, AS3MT, CHAF1B, ZNF70, C5AR2, PDCD6IPP2, WDR12, AC074019.2, GRAMD4P3, MAB21L3, LYRM7, RP11-536C10.3, ATXN3, DNAAF1, CA6, ZNF791,
MYCBPAP, GPR83, AFG2A, ACBD7, DNAL1, ZC3H8, CIMIP5, AP1M1, CCDC144CP, ZNF619, SLC26A8, ZNF788P, KIAA2012, MORN1, TCEANC2, PRR19, ALG14, ISG20L2, AFMID, PCDHA9, CEACAM22P, AGO3, CA14, SPEF2, PLEKHD1,
ARIH2OS, ABCB9, WDPCP, TERB1, AK9, TRAPPC2, DEPDC4, ZNF554, ZNF169, LPO, MYLK3, HYKK, TYW5, CSPG4P12, METTL6, KCNJ6, ODAPH, GMEB1, ADAMTSL3, TMEM212, ZNF26, LINC02210, ZNF382, ARSK, SLC4A5,
ASB3, SMYD4, KCNA7, CNKSR3, CHRNA7, MMS22L, RPS6KA5, ASTN2, SFXN2, FAM227A, EXOSC6, NKAP, ZDHHC24, METTL8, LCA5L, ZNF347, ZNF526, TMEM45A, AC004813.1, TATDN3, RP11-111M22.2, SCD5, SCAND2P, CDKL3, AC005176.2,
ARSG, FTO, DRC8, POLN, ATP9B, ELMOD1, ESCO2, ZNF383, IFT81, EIF4E, NEDD4, ORC4, FAM153CP, GTF2H2, ATG10, LRRC49, HNRNPA1P54, BORCS8, RNF222, RD3, ODF2L, AC073065.3, ZNF66, KIAA1328, ANKRD62
